Organism: Homo sapiens
Source: Harmonizome dataset GeneSigDB Published Gene Signatures
Set type: PubMedID
Association: gene-PubMedID associations by PubMedID of publication reporting gene signature
Measurement: association by data aggregation

Genes (206):
ABCG1, ACLY, ACO1, ACP2, ADAR, AHI1, AKAP12, ALDOA, ALK, AMN, AP5Z1, ARID3B, ARIH2, ARL4C, ASRGL1, B4GALT4, BMPR1A, BTN2A2, CACNA1I, CACNA2D1, CAPRIN2, CARD9, CARM1, CAT, CD34,
CD7, CDK5R1, CENPQ, CEP135, CETN1, CFD, CHST7, CLSPN, CLXN, COL4A5, COMMD4, CRP, CSTF1, CTBP2, CTH, CYB5R5, DCK, DGKD, DHFR, DSC1, DST, DZIP3, EEF1D, EGFL6, EHD1,
EIF3D, EIF3F, EIF4B, ELAVL1, ELOC, EMC9, EML2, FAM162A, FHL1, FXYD5, GAS6, GDI2, GK, GNRHR, GP5, GPI, GPR137B, GPR6, GRHPR, GUCY1B1, HFE, HMGN5, HNRNPH3, HOXA10, HOXA5,
HOXA6, HOXA7, HOXB2, HOXB3, HOXB6, HOXC4, HSD17B4, HSP90AA1, IQCE, KCNQ1, KPNA4, KYNU, LAMP5, LAX1, LDHA, LDLR, LGR4, LHFPL6, LIMS1, LPAR6, LRP4, LRRN2, LTBP4, LUZP4, MACIR,
MAN2A2, MAP2K4, MAP4K1, MAP6D1, MBNL2, MCHR1, MEF2A, MEIS1, METAP2, MIR3187, MLLT10, MLNR, MMP15, MRC1, MSH3, MT1P3, MTX2, MYO1C, NBL1, NCAM2, NEK7, NFE2L2, NHERF1, NIPBL, NPAT,
OAZ3, OGFOD3, ORC6, PAIP1, PAK1IP1, PBX3, PDE3A, PDS5B, PES1, PHB2, PKN2, PKNOX1, PLCB3, PPARGC1A, PPM1F, PPP1R16B, PPP1R26, PRKAB1, PRMT2IP, PSG9, QARS, RAB38, RAB4A, RAD1, RAD51,
RARA, RBM5, RCE1, RER1, RERE, RESF1, RETREG1, RGSL1, RHEB, RPL28, RRP9, RSRC1, RTL8C, RYBP, SERPINF1, SH3GL1, SLC39A1, SMC4, SORBS3, SOX13, SPDL1, SPG7, SRPK2, SSX2IP, SSX4B,
STAG2, STK10, SUN1, SURF1, SYNJ2, TANK, TBC1D17, TCF7, TFDP2, TLK1, TMPRSS2, TMT1A, TRPM8, TST, TUFM, TVP23B, TXNIP, UBE2K, UBE2L3, UGGT1, UTP11, UXT, WDR1, WRAP73, WWP1,
XRCC6, ZFAND6, ZFR2, ZMYM2, ZNF768, ZXDC

Gene list: 17597811-SuppTable3
Study: PMID:17597811
Link: http://genesigdb.org/genesigdb/signaturedetail.jsp?signatureId=17597811-SuppTable3
